Organism: Mus musculus
Source: miEAA, miRPathDB GO Biological process mature

microRNAs (3):
- mmu-miR-186-5p
- mmu-miR-142a-5p
- mmu-miR-2861

microRNA set: cardiac muscle contraction
